Organism: Homo sapiens
Source: Orphanet rare diseases and associated genes

Associated genes (1):
- COG2 (component of oligomeric golgi complex 2): disease-causing germline mutation(s) (loss of function), PMID:24784932

Disease: COG2-CDG
A rare, congenital disorder of glycosylation caused by mutations in the COG2 gene and characterized by normal presentation at birth, followed by progressive deterioration with postnatal microcephaly, developmental delay, intellectual disability, seizures, spastic quadriplegia, liver dysfunction, hypocupremia and hypoceruloplasminemia in the first year of life. Diffuse cerebral atrophy and thin corpus callosum may be observed on brain MRI.
Identifier: ORPHA:435934
Parent terms: is a Defect in conserved oligomeric Golgi complex; is a Congenital disorder of glycosylation with neurological involvement
